# precancerous lesions

Organism: Homo sapiens
Source: DisGeNET, all sources
Class: Neoplastic Process

Score 0.1 to 0.3 (2):
CDKN2A, TP53

Score below 0.1, mostly text-mined (268):
H3P10, PTGS2, TERT, VEGFA, BCL2, CTNNB1, FHIT, KRAS, TLR4, TNF, CDKN1B, ERBB2, GSTT1, IFNG, IL6, MT-CO2, TFF2, MTCO2P12, FAS, ATM, BAX, BMI1, BRCA1, BRAF, CEACAM5,
DAPK1, EGFR, FGFR4, GPC3, GLI1, HSPA4, ICAM1, IL1B, IL1RN, EPCAM, MAL, MDK, MMP11, MYC, NFKBIA, NOS2, ODC1, SOX2, STAT3, TGFB1, VDR, VIM, CIB1, CHEK2, CD274,
PLCE1, MIR484, ABO, PARP1, ALDH2, APC, CCND1, BCL2L1, CEACAM1, CALR, CAT, RUNX3, CD86, CD44, CDC6, CDH1, CDKN1A, CDX1, CDX2, CHRNA4, CRK, MAPK14, CSF1, CSF3, CCN2,
CYP1A1, DAG1, DEFB1, NQO1, DMBT1, DNMT1, DNMT3A, DNMT3B, DUT, ECM1, EGR1, ELANE, CTTN, EPHX1, ESR1, EZH2, FOXM1, GAST, XRCC6, GABPA, GJA1, GML, GNAS, GRIN2A, GSTM1,
GSTP1, GTF2H4, HIC1, HLA-DRB1, HOXD10, HPN, HSPG2, IFNAR1, IFNGR1, IGF2, IL1A, IL3, CXCL8, IL10, IL18, PDX1, ITGA4, ITGB1, CD82, KCNH2, KRT6A, L1CAM, STMN1, LEP, LGALS3,
LMX1A, LOX, LTBP2, SMAD4, MBL2, MCM7, MDM2, CXCL9, MLH1, MMP7, MMP9, MMP14, MPO, MRC1, MUC1, MVD, MYCN, NFE2L2, NOS1, NT5E, OAS3, PRDX1, PCNA, PECAM1, PIK3CA,
PIK3CB, PIK3CD, PIK3CG, PKM, PRRX1, POLB, POLR2G, MAPK1, PSMD10, PTEN, PTGS1, PTK2, RARA, RB1, RBL1, RYR2, S100A8, CCL7, CCL18, CXCL12, SFRP2, TRIM21, STAT5A, STAT5B, AURKA,
TERC, TERF2, TIMP1, TNFAIP6, TP53BP2, TP73, UBE2D1, MZF1, LEPQTL1, AIMP2, TFPI2, PSCA, FOSL1, SPARCL1, NR0B2, RECK, DGKZ, LGR5, TNFRSF10C, BANF1, BCL10, PLOD3, RPL14, CLDN2, SLIT2,
PPIG, GRAP2, TBPL1, BAG3, SF3B4, AHSA1, PDLIM5, PDPN, KHDRBS1, NES, SEPTIN9, PPP1R13L, BLCAP, RAB40B, COPS5, DMC1, HHLA2, TREX1, TMC6, KDM6B, EPB41L3, SULF1, RNF19A, POLDIP2, TINF2,
SND1, PDCD4, REM1, IL22, FOXP3, TRIM33, ANO1, PIWIL2, GKN1, SLC12A9, CIAPIN1, AICDA, MAVS, XPO5, PCDH10, TNRC6C, ALX4, LRRC4, BHLHE41, MUL1, VTCN1, DENND2D, RUBCNL, TET1, REG4,
CGAS, SNHG11, RBM45, IL31RA, SLCO6A1, GPBAR1, TAFA4, GSTK1, MIR106A, MIR10A, MIR196A1, MIR29B1, MIR29B2, MIR34A, MIR196B, MIR421, MIR711, COMMD3-BMI1

UMLS: C0940937
